Fibroblast, Nasopharynx, Nasopharyngeal Cancer
Homo sapiens, CellMarker 2.0

Cell Ontology: CL:0000057
Papers: Comprehensive single-cell sequencing reveals the stromal dynamics and tumor-specific characteristics in the microenvironment of nasopharyngeal carcinoma. Nature communications 2021 (PMID 33750785) | Dissecting the heterogeneity of the microenvironment in primary and recurrent nasopharyngeal carcinomas using single-cell RNA sequencing. Oncoimmunology 2022 (PMID 35096485)
Tissue: Nasopharynx
Condition: Nasopharyngeal Cancer

Marker genes (4):
- COL1A1 (collagen type I alpha 1 chain): experiment (PMID 33750785, 35096485)
- COL1A2 (collagen type I alpha 2 chain): experiment (PMID 33750785)
- FN1 (fibronectin 1): experiment (PMID 33750785)
- LUM (lumican): experiment (PMID 33750785)
